Organism: Mus musculus
Source: miEAA, miRPathDB GO Biological process mature

microRNAs (1):
- mmu-miR-3086-3p

microRNA set: gastrulation with mouth forming second
